prothoracic gland innervating neuron
Drosophila melanogaster, Alliance of Genome Resources curated wild-type expression

Any neuron (FBbt:00005106) that overlaps some prothoracic gland (FBbt:00001724).

Identifier: FBbt:00007458
Parent terms: is a larval neuron
Child terms with annotated genes: larval PTTH neuron of pars lateralis (8); larval corazonin neuron of pars lateralis (1)

Genes expressed here (2):
- gt (giant): (embryonic stage 14, immunohistochemistry) PMID:20816678
- Ptth (Prothoracicotropic hormone): (embryonic stage 17, in situ reporter) PMID:20816678

Further genes annotated to more specific terms (8):
AstA-R1, CenB1A, Crz, ctrip, gce, l(2)Mai179, Met, Mi-2
